PMC7432812 F2
Homo sapiens, Enrichr library PFOCR Pathways 2023

Study: PMC7432812
Set type: genes read from a pathway figure of a published paper
Resource: https://pfocr.wikipathways.org/

Genes (18):
BAD, BAX, BID, BMF, CASP1, CASP3, CASP7, FADD, FAS, GPX4, GSDMD, GSDME, HRK, LPCAT3, MLKL, RIPK3, TRADD, TRAF2
